Organism: Homo sapiens
Source: Probes & Drugs

Targets (4):
- SRC (SRC proto-oncogene, non-receptor tyrosine kinase): biochemical pActivity 8.3; cellular pActivity 7.61
- CSK (C-terminal Src kinase): biochemical pActivity 5.7
- TEK (TEK receptor tyrosine kinase): biochemical pActivity 4.95
- KDR (kinase insert domain receptor): biochemical pActivity 4.81

Compound: CHEMBL170984
